PMC3081520__F2
Homo sapiens, Harmonizome dataset PFOCR Pathway Figure Associations 2023

Autophagy in cigarette smoke-induced chronic obstructive pulmonary disease (Pathway Figure Optical Character Recognition, )

Study: PMC3081520
Link: https://pfocr.wikipathways.org/figures/PMC3081520__F2.html
Set type: pathway

Genes (7):
ALG12, ATG14, ATG5, BECN1, LAMP2, MTOR, ULK1
